# ChIP_TCF3_18467660

Organism: Homo sapiens
Source: Harmonizome dataset ESCAPE Omics Signatures of Genes and Proteins for Stem Cells
Set type: PubMedID
Association: gene-PubMedID associations by PubMedID of publication reporting gene signature
Measurement: association by data aggregation

Genes (1254):
CDK11B, RANBP9, SMC3, ACVR2A, PTMA, RNF170, NFIB, DEDD, FEM1B, TRIB2, OLFM1, RASIP1, IGSF21, TWF1, GPAM, CERS6, SOX12, TXNDC5, EFNA5, PPM1G, DHRS4, SRSF7, IFT140, CSNK1G3, RAD54L2,
EYA3, NKX2-1, EPHB4, RPL28, UBE2V2, MFN2, BRD4, ZNF276, NKAIN3, RAP1GDS1, DONSON, PKN2, PHLDA2, UROS, SOWAHA, EPC1, KIT, ZDHHC2, GRIA4, CDC42SE1, HEXB, PGP, FHOD3, BASP1, TGOLN2,
PLK5, PPFIA3, CDC50B, AEBP1, DPM1, MTMR3, OXLD1, ULK2, HLF, MAP3K5, HAS3, CPA2, KCTD6, FSCN1, BNIP2, FGFRL1, CORO1C, TEX264, WRNIP1, LHFPL2, SLC39A10, P4HA2, SALL3, HCK, INSM1,
ADRB1, PLCG1, PDRG1, SAC3D1, PRDM4, SCMH1, SOX30, WEE1, CAMK2B, ST6GALNAC2, PPP1R9A, AMOTL2, BCL2L11, MBOAT1, MESP1, CBX7, UBE2I, CEBPB, MAP4K5, CDK16, POP5, PRSS12, ARF1, FKBP1A, SASH1,
RGS17, PLEKHH2, TP53, DLL1, LMO4, NOTCH2, WDFY3, MCL1, HTATIP2, UTP14C, TANK, BRSK1, LPGAT1, LBX1, P4HTM, BRSK2, C14orf119, DPPA5, ITGB1, PLD5, SOCS2, DTNB, CCNL1, BOD1, IGDCC3,
ZCRB1, RHOG, SNAPC2, TMEM9B, SOWAHB, DDAH1, ONECUT2, TYRO3, SRSF6, HECA, SELENOS, MTMR12, SLC29A4, MKRN1, POLG, RERG, DMTF1, SINHCAF, SPRED1, MAD1L1, NKX2-4, SLC41A2, ADRM1, EOGT, SLTM,
DNAAF3, CACNA1H, CDC42EP4, CDX1, TMED2, CLOCK, UIMC1, NCKAP1, TLNRD1, KITLG, SIX1, LRRC47, REEP3, NIPSNAP2, SYT14, SMARCA2, SOX11, IGFBP3, LNPK, SLC1A4, SELENOV, SHISA3, EIF5, NFATC3, B4GALT5,
TM9SF1, JPH1, MAPK8, UBE2E3, ANKRD12, POU2F3, AGAP1, CLCF1, SLC22A23, ZBTB18, VPS54, DNM1, EVX1, FEM1C, SCRT1, SLC5A11, N4BP2, MXD4, PARD3, MAP10, NRXN2, CCNE2, SMAD1, UBE2J1, FNIP1,
GLUD1, PHTF2, ERBIN, RNF126, CYP2S1, FKBP1B, PDZRN3, ABHD5, SF1, VAMP3, TBC1D13, ZNF579, POLR3E, EPOP, ABHD17C, SUSD6, LAD1, RAB3IP, NKX6-2, MINK1, DEK, MAN1C1, TESC, CADM1, RIF1,
RAD52, BHLHE22, LEMD2, SOX4, ELAVL2, EEIG1, USP28, SLC25A28, IRX1, GALNT4, RSPO4, SYF2, AAMP, KLF16, SBK1, UBE2F, TMEM121B, ZNF208, CUL1, ZBTB1, USP25, CD2AP, NAGLU, MOGS, GPX3,
HERPUD2, SNTA1, EPS15, SPRY2, HBEGF, PAWR, ACAP3, EIF5A2, SNTB2, MYRIP, EBF3, EVL, PTBP2, CRTAP, SLC24A4, TARS3, FOXD1, STRAP, COLGALT2, NRP2, FAM133B, ZCCHC14, PPA1, GPSM1, DRD4,
B4GALT1, BAIAP2L1, OAS2, SETD7, GPC4, SMAD7, ADAM23, NACC2, CITED1, CHD1L, SPAG9, LMX1A, WNT4, RBM14, YWHAG, SMAD2, CASD1, PTH2, RSPO1, EMC8, LUC7L2, CPNE5, KDELR2, RAB23, SFRP1,
POU4F1, ZNF524, CH25H, UBFD1, DOK2, PPP2R5E, PATZ1, NOCT, NTSR2, TM2D3, NCOA5, PPA2, ADO, C6orf62, MIA2, WWC2, UNC5C, PCCB, PHF13, RYBP, FOXL2, CAPN7, FAM110B, PCOLCE2, SH2B3,
RAC3, RNF138, ETS1, CAPN2, PER2, LRPAP1, SFPQ, MRS2, PARP12, MED25, SLX9, USP15, KCNA3, RALBP1, USP3, PTPRA, C1QL2, LARGE1, ZBTB37, SMTNL2, RAB7A, ELOVL7, CREB1, HIF1A, TP53BP1,
RNF214, STK38L, AMMECR1, GPR150, SEH1L, P2RX4, WNT6, SLITRK5, ADCY3, MYOD1, AKT1, FMNL1, ATXN2, RUMY1, B4GALT6, ZMYND19, ONECUT3, CSK, SMS, AHCTF1, GJA1, UCK2, MAP1B, LRRC8C, C12orf43,
SARM1, HACE1, HEATR5A, SLC35H1, SLC17A9, ITPR2, PTPN11, AACS, AGTPBP1, MEF2A, HSD17B11, HSPD1, RCN1, BRD1, MGAT4B, KLKB1, MACROH2A1, EIF2AK3, MRI1, FOXA1, ZNRF2, FGF18, RCE1, YRDC, C14orf39,
GABRB3, ZNF346, GNAQ, ZFP36L2, AGK, EPB41L1, DNAJA2, EXOC8, ABTB2, LOX, SCRIB, KLRG2, HOMER2, DOCK8, MEX3D, VWA2, WTIP, LRRC42, LHFPL5, USP10, MTDH, IL17RA, TMEM229A, VPS37A, ESPN,
SEMA6A, PDGFC, TMBIM1, STAC, NPTXR, EPHX2, TMEM42, CDH15, BAG1, PRKCI, EHMT1, NCAPG2, SETD5, RALGPS2, BRWD1, CTNNB1, HS6ST2, IRF2BPL, MED17, GCLM, NHERF2, RHEB, SNX13, ZSWIM5, EXOSC2,
PDE8A, C22orf15, CPSF4L, SRPK1, BACH2, ASPSCR1, RNF38, SLC35B4, NCK1, FGFR2, LRRC58, TIMD4, GNAZ, WNT1, CCDC3, FGF4, SRF, SNX24, C9orf152, CDC42, AP3S1, HMGXB4, DISC1, CLDN3, GRIN2D,
SCX, CLPTM1L, MYCN, ANKRD17, OPRD1, PLCG2, HS3ST6, RALGDS, PDE5A, ESX1, HES6, CDKN2A, SP8, RAB38, YWHAZ, CNNM3, RPL21, NEURL1B, RALY, TGFBR1, CTTNBP2, XPO6, CABP7, TMEM123, CCDC106,
ZNF622, TRIM8, MAFA, COBLL1, UNC5B, CSTF2, CPNE2, SLC30A4, FXR1, PEF1, PKNOX2, ZBTB14, SEL1L3, NDUFA13, UBAP2L, PBX3, ST3GAL2, PGGHG, NFATC2, MECR, RAN, COMP, FOXE1, AMZ2, SMAD5,
TTK, ASIC2, FBXL3, ACOT2, ARHGAP24, ABHD17B, C9orf50, ATP13A2, BMP8A, GALNT11, ZNF428, ATG4B, PRKAB2, CAMK2G, ACBD3, ACAT1, UBE2O, CLK4, FOXE3, NBL1, CUX2, ZNF593, GALNT10, AXIN2, LMNB1,
DMRTA2, EIF3B, MAPK6, E2F1, PLEKHA1, KCTD10, CACNA2D1, HENMT1, NUDT4, GAD1, AGPS, FKRP, UBA52, PLEKHB1, LIMS1, SNX18, SRRM1, ADCY9, PTGES3, IGSF11, TCF3, CYTH1, PEAK1, SGPP1, DLL4,
FGF5, ZFP36L1, DDHD1, LOC646862, CREB3L1, MEAF6, NRIP1, SMIM5, PDPN, ICA1, TFE3, KLF3, FBLIM1, ZNF22, HDGFL3, FBXL5, PKIA, TMEM201, PELI2, NUP50, EPM2A, UBE2N, PDK1, FYRD1, UHRF2,
PKD1, PDCD7, LIME1, TRIM28, BCOR, UBE2D1, KNDC1, WHRN, ZBTB17, KLHDC8A, SLC30A9, NETO1, MTCP1, FOXG1, CCDC137, LRP11, CLMB, ATAD1, FRMD4B, WSB2, NELL2, MSH2, KSR1, CTXN1, HOXD13,
MAP1S, HOXB13, LEF1, SLC6A6, UBALD2, YARS2, HOXA13, ABLIM2, CD47, DMRT1, HNRNPL, ANKRD9, PARD6B, GJB2, YTHDF2, ME2, DDX51, YY1, HOMER1, SORCS3, DHX32, SATB2, CASP3, REV1, FCHSD2,
THBS2, ZNF212, PDE4A, GATA2, LAP3, UTF1, PEX6, TBL1XR1, GOLGA7B, NIN, SLK, SCAF11, GPC5, HIVEP2, SIN3A, KCNB1, COL23A1, MID2, SLC2A13, ELOVL5, PRKG1, LATS2, LANCL3, ZNF710, BFSP1,
WDR11, TMEM64, B3GAT1, TIMP2, GJC1, PKP4, KIF2A, SEMA7A, SH2B1, YAF2, YTHDF1, MACIR, PPP3CB, PKD2, NAP1L4, GBA2, SENP6, BTBD9, NKD1, MAP4K4, HCRTR1, MAP1LC3A, PANK1, SCCPDH, ANKRD10,
IGF2BP2, RIPK1, VPS13A, PWWP2B, SLC25A36, BCL7A, KHDRBS1, LMX1B, BNIP3L, MAPK14, GNG10, KIFC3, STMN1, DLK1, GIT2, SMC6, RAB43, KCNC1, SKIL, FICD, UBE3C, GPC3, MAN2A1, CACNG2, FGF9,
FAM174A, KCNH1, TRIM44, FOXO3, FGF13, GNB1, SERBP1, C1orf21, ITGB5, DMTN, NAIF1, LEFTY2, PDP1, TMEM158, TCF15, CHCHD7, AKAP9, CASQ2, TMEM203, DUSP10, MARK1, NPR3, LRRC75B, SERTAD4, CCDC177,
PHF6, SUMO3, GBX2, LDLRAD3, KDM1A, SRD5A3, GSK3B, LRRC41, PEG10, GPR176, GORASP2, FOXN2, BTBD3, SAV1, PDCD4, SLC9A2, LLGL1, NCOA7, FNDC3A, SP9, FOXF2, PDSS1, PITPNA, SLC31A2, CDK5RAP2,
FBXO21, TBX3, SOX21, SELENOO, PPM1A, ASXL1, ARHGAP8, UBE2Q2, PHC1, TENT2, VAV2, ATXN7, CSE1L, VAT1, RHOF, DPF3, MARVELD1, MFSD12, CRY1, OLIG2, CYP4F22, PCNX1, XKR4, SESTD1, CACNB2,
TDRD3, TSPAN2, NUB1, PTBP1, SPATS2, HTR7, INHBB, ID1, SYPL2, ANKS6, DDX21, ATP2B1, BOLA3, TRIM24, RABGEF1, GPBP1, PLEKHO1, EXT1, LRP1B, TSPAN14, SLC5A6, FLT3, SLC38A2, MAP3K2, SLC25A10,
DACT1, QKI, EOMES, UBC, SIRT1, LENG8, LURAP1L, RNF145, MAP6, SSBP3, B3GNT9, FAM241B, MAP3K6, USP13, HNRNPD, MYO5A, TXNRD3, BTF3L4, KLF11, DLGAP3, IL6ST, RANBP1, NEK7, NANOS1, EXT2,
MLLT6, RIOX1, GPR26, COMMD3, POM121, SLCO2A1, PRKCB, TAPT1, PDE3B, ZNF821, YPEL5, ADGRA2, HEY1, STMN2, TRH, SYT2, RPL26, CDC42BPB, CNOT11, ZFAND5, ZNF384, MED13L, SRSF10, PRDM6, P3H2,
E2F6, ZHX3, GOLPH3, PLPP6, SEPHS1, PCBD2, CCT7, KCNH2, NODAL, COPB1, IHH, FASN, TBC1D10A, B4GALNT3, LYPLA1, CPSF7, ADAM19, ZDHHC20, BARHL2, ABHD8, PNRC1, GALNT1, ADAMTS8, DNMT3B, PAX6,
CADPS, DNAJC5, PTGFRN, SIK2, SLC35D3, TNS2, ZBTB49, GFER, MEGF9, IRX2, MIB1, KLF5, PRMT8, KCNC4, DBNDD2, FRMD5, DENND2C, PHLDA3, GIGYF2, MINDY3, EXOSC8, XBP1, TSPAN9, TLCD4, MAN1A2,
FBRSL1, KRAS, RRM2B, PDIK1L, KLF2, PM20D2, POU3F2, BMPER, WASL, SULF2, PRKACA, MPDZ, FZD5, IFNGR2, NR2F2, ZNF398, COL2A1, ANKLE2, CST3, RMND5A, DCAF12, PTP4A1, LRRN2, TRIM39, POU5F1,
VAV3, PLCL2, SLC23A2, BARD1, PLBD2, SEC24B, DIABLO, PDGFA, HMGB3, ARHGAP28, ZXDC, LBR, UNCX, NRF1, KIF13A, NAE1, RGS7BP, CLEC11A, JARID2, UBE2K, PLAU, MAPK9, CCNL2, DNAAF2, TMEM168,
C11orf87, RPS8, CTDP1, ESS2, HOXD9, MRPL9, CNIH1, YEATS2, ZC3H14, VMAC, FFAR4, ARIH2, SPRY1, DNAJC25, KRCC1, WDR1, SFT2D2, DAG1, SHE, YBX2, MAP3K14, BMP2K, ATXN2L, FBXL14, CPD,
ADAM15, OGT, FOXC1, SLC30A1, WAC, KCNN2, SPATS2L, CITED4, INA, GAS1, BMP7, JOSD1, NRBP1, BAK1, ADCY8, FHIP2A, MXI1, VANGL1, PTPDC1, CDCA4, CSF1, ADRA2A, MAP2K1, WIPI2, UPF1,
STK35, SLC12A2, RGS10, UBXN2A, VPS26C, HSP90AA1, LIMCH1, TCEA3, EID2, TAF5, LRIG1, PCM1, FCHO2, NECTIN1, HIGD1A, TGM3, MORF4L1, TANC1, KCTD12, MYO1D, ADGRB1, PUM1, ANKRD13C, NEO1, DRG1,
ZFX, FST, RGS9BP, TOLLIP, ELK4, FAAH, NAA60, B4GALNT1, KLHL13, ACOT7, RNF144A, ATP10A, ACTN4, PLEKHJ1, METTL9, AMIGO2, ARCN1, B3GALT6, TMEM65, ENDOD1, GTF2F2, PURA, FZD8, ONECUT1, LAMC1,
ITGA6, TTC34, UBASH3B, FANCM, FBXL7, LRRC14, ALPL, SSR1, FUBP1, SLC25A13, KCNS1, TBC1D9, MEX3C, FUT8, ITSN2, UBQLN1, CDH4, OSTM1, DUSP2, FNDC4, ARL4A, PGLS, TOMM40L, WDR47, DUSP8,
WRAP73, C1GALT1, SLC35A3, TUBA4A, TUSC1, SLC25A51, FAM114A2, TRMT2A, NOTCH4, TOPORS, PRKAA1, STIMATE, IGFN1, HGFAC, AFF4, ADAM22, TCERG1L, EML4, SKI, KCNQ2, BCAN, RHOU, FOXQ1, NDNF, PHLDB1,
GALR3, GEMIN7, KLHL9, IL6R, RANBP2, TOP2B, ADRA2C, RMI2, NPAS2, SLMAP, PLXNA1, RBBP7, CBLN1, CHML, NCBP1, RET, SLC35E2B, CCDC71L, UTP18, PUM2, SIRPA, ERO1A, CIDEA, BCLAF3, RFXAP,
HTRA3, TMEM132D, UBE3A, ADAMTS18, FDX1, DSE, SRSF5, DDX3X, LNPEP, FMR1, ANKRD34B, ADCY5, S1PR2, CHRNA7, PPP1R3F, MAP2K4, CPEB2, RAB6A, SLC7A3, SNTB1, CADPS2, NUAK1, MXD1, GSC, CDK2AP1,
CDC14B, RHOBTB3, CEBPA, CBL, ATXN1, GDF3, CNNM1, TRIM36, GOLIM4, HNRNPAB, MB21D2, DCLK2, YLPM1, PCDH7, XRN2, BMP2, SH3RF1, CTBP2, FZD1, LACC1, FBXW4, ATF1, NKX6-1, RDX, EIF1AX,
WHAMM, POFUT4, AZI2, HRK, ITPK1, NEURL1, CRELD2, ZNF451, TNPO1, PGCKA1, PPM1L, PUF60, GNG12, OXCT1, SLC6A7, VRTN, FOXO6, RPIA, GRSF1, VEGFB, CASK, EED, ZNF326, GID4, HTRA1,
CDK5R1, CXXC5, NKAIN4, PPP3CC, MIMS2, SLC25A46, INSL5, PKN1, TBX1, KCNA7, ERCC5, GMFB, CNKSR3, MPP3, RIMS2, KCNMB2, RIGI, LPCAT4, DNAJC27, SNRNP70, RPAP3, CBX3, TLE1, MARCKS, SREBF2,
EIF4ENIF1, RASSF5, REEP1, SEC63

Study: PMID:18467660
